Organism: Homo sapiens
Source: GenCC gene-disease validity submissions

Genes (1):
- SNAPC4 (small nuclear RNA activating complex polypeptide 4): strong (autosomal recessive, PanelApp Australia) PMID:36965478; moderate (autosomal recessive, G2P) PMID:22222761 PMID:36965478; moderate (autosomal recessive, Baylor College of Medicine Research Center) PMID:36965478

Disease: neurodevelopmental disorder with motor regression, progressive spastic paraplegia, and oromotor dysfunction
Identifier: MONDO:0957791
